LBX1 (ladybird homeobox 1)
Homo sapiens, ChEA3 tissue library, liver

Content: genes co-expressed with the factor in samples of this tissue

Co-expressed genes (300):
RAX, ADAMTS18, APLN, AKAP12, MMRN1, HOXA10, BHLHE23, OLIG2, HOXA11, UNCX, CCDC140, LAMA4, HOXA9, CRIM1, TXNDC5, PAX3, SNAPC1, ADGRG6, FEZF1, EPAS1, TINAGL1, RPS20P31, GLCE, DCHS1, R3HDM2P1,
SLC32A1, EPB41L3, PLOD2, HSPD1P16, HOXD11, HOXD8, DNAH11, ACVRL1, VWF, EGFL7, MMRN2, NEUROG2, CAV1, EDN1, EPHA8, HOXA6, HOXD3, CH17-296N19.1, LOX, INSM1, MYCT1, HOXA5, CNTNAP3, NKX6-1, KBTBD11-OT1,
PCDH10, PECAM1, RBM17P3, EFEMP1, RP11-331F4.4, FLT1, CRYBG3, RP11-460B17.1, HOXA7, SERPINE1, KSR2, RP11-216N14.10, IRX4, RGS5, KLHL4, TMEM158, EMCN, VEGFC, PTX3, EHD4, PNMA2, DNAH8, RP11-561N12.8, GALNT1, CCNY,
SASH1, SLC7A11, RP11-298A10.2, RP11-460N11.2, GATA2, TRPC4, SNRK, MYOF, CDH5, ECSCR, KCNAB1, CYP26C1, CNTNAP3B, BMP6, EBF2, ELAPOR2, CAVIN1, PLXNA2, RIC1, SHE, ZNF355P, SMURF2, FGD5, MCAM, SPOCK1,
RPEP1, RAB8B, SPACDR, TUBB6, CALCRL, HOXB4, TIE1, BMAL2, SLFN11, PLXNA4, FLNB, SERPINB2, PROCR, FAM43A, HOXD10, RP11-57K17.1, SLC9C2, MESTP3, AFAP1, HYI, RELL1, ABCA3, MYH9, ARHGEF28, ULBP1,
CD59, MYO5A, BMX, WSCD1, FAM107A, OR2BH1P, HOXD13, NKX3-2, MECOM, BCAR1, VWFP1, HTR1B, THBS1, PREX2, LRRC8C, HCRTR1, CEP170, ARHGAP24, SNX25, TAS2R42, SERPINB9, WDFY1, BCR, GALNT15, TEK,
AC092664.1, ECE1, CTC-320C6.1, SLC2A3P2, EN2, RAI14, RP11-301G23.1, HHIP, IGKV1OR-2, ARSJ, PFKP, TBC1D12, CT476828.11, CT476828.22, NUDCD1, SLC6A6, CTNNAL1, LOXL2, CTD-2132H18.3, RP1-99E18.2, FRMPD4, AC079112.1, HSPA12B, WFDC13, RP5-979D14.1,
MEST, ARHGAP31, BNIP3P4, CDCP1, TMPOP1, TLR4, ZDHHC13, POFUT4, PPM1F, SHISA8, MEGF6, CD9, EEF1A1, FKBP14, ERAP2, LRCH2, CDC50A, SOX7, PRELID3BP10, DDX55P1, RP11-179D22.1, LATS2, AP005901.1, RP11-382A20.3, KIAA1549L,
CTD-2017D15.1, NXN, SHROOM4, RPS12P26, COL13A1, CLEC14A, METRNL, POGLUT3, MGARP, AC016561.1, MICB, TNFRSF10D, HMX2, TRIO, ATL3, RP11-1H8.4, ADAM9, CD93, PTTG1IP, DESI2, PLLP, AC114760.1, SRGN, ALKBH5, GRIK5,
POU4F1, PTPN14, PTPRB, MTMR12, CEP55, CYCSP40, PHB1P15, DLG1, MFNG, RASIP1, CDCA4P1, HMX1, NPTX1, GALNT8, FHL2, CYP51A1P3, APCDD1L, NLGN1, ITPR2, MARCHF3, CNTNAP3P2, RP11-390P2.2, P3H3, IGF2BP3, LSM1P2,
SYNJ2, DHH, SP9, MOV10L1, ARHGEF10, FEZ2, ERG, BTBD10, KIF5B, AKT3, ERCC6L2, FBLIM1, PTDSS1, GPR161, RP11-101E3.5, CH17-128G5.1, HMGB1P21, IQCJ-SCHIP1, CCDC190, CLDN11, KCNMB2, HOXD4, SWAP70, COL8A2, DUSP6,
ESM1, ACER3, HSPA8, NGLY1, SLFN12, YES1, CTD-2375G15.1, PRB1, HSPG2, ADGRL4, RGS20, TNPO1, NFE2L3, NKX2-5, PITRM1, RP5-937E21.1, PTGFRN, ANGPT2, NUTF2P5, BCAT1, EOGT, GNA11, EIF2S3B, ZDHHC21, CDK17
